Organism: Gallus gallus
Source: Gene Ontology annotations
Aspect: cellular component
Evidence codes: IBA biological aspect of ancestor; IEA electronic annotation

Genes annotated directly (1):
- CTNND1: part of, IEA

Genes annotated directly: part of, IBA; IEA (7):
APC, APC2, CDH1, CDH2, CTNNA1, CTNNB1, JUP

Genes annotated directly: part of, IBA (21):
CDH12 CDH19 CDHR5 CDH13 CDHR1 CDH8 CDH4 CDH7 LOC414835 CDH10 A0A8V0Z5U7 CDH22 CDH3 CTNNA2 CDH20 CDH17 CDH11 CDH9 CDH5 CDH15 CDH6

GO term: catenin complex
Complex of peripheral cytoplasmic proteins (alpha-, beta- and gamma-catenin) that interact with the cytoplasmic region of uvomorulin/E-cadherin to connect it to the actin cytoskeleton.
Identifier: GO:0016342
Parent terms: is a plasma membrane protein complex; part of extrinsic component of plasma membrane
